Organism: Saccharomyces cerevisiae S288C
Source: Gene Ontology annotations
Aspect: molecular function
Evidence codes: IDA direct assay; IEA electronic annotation

Genes annotated directly (1):
- FMO1: enables, IDA PMID:10600176; IEA

GO term: N,N-dimethylaniline monooxygenase activity
Catalysis of the reaction: N,N-dimethylaniline + NADPH + H+ + O2 = N,N-dimethylaniline N-oxide + NADP+ + H2O.
Identifier: GO:0004499
Synonyms: dimethylaniline monooxygenase (N-oxide-forming) activity; methylphenyltetrahydropyridine N-monooxygenase activity
Parent terms: is a oxidoreductase activity, acting on paired donors, with incorporation or reduction of molecular oxygen, NAD(P)H as one donor, and incorporation of one atom of oxygen
